microRNA set: HOXD11
Species: Homo sapiens
Database: miEAA, TransmiR Transcription factors precursor

microRNAs (1):
hsa-mir-4485
